Organism: Homo sapiens
Source: Rat Genome Database disease ontology annotations
Evidence codes: EXP inferred from experiment; IAGP association of genotype and phenotype; ISS sequence or structural similarity

Genes annotated directly (2):
- HR (HR lysine demethylase and nuclear receptor corepressor): EXP from CTD PMID:19122663; ISS from MouseDO
- HRURF (HR upstream open reading frame): EXP from CTD; IAGP from OMIM

Disease: hypotrichosis 4
A hypotrichosis that has material basis in a autosomal dominant mutation of HR on chromosome 8p21.3.
Identifier: DOID:0110701
Synonyms: HYPT4; Marie Unna congenital hypotrichosis; Marie Unna hereditary hypotrichosis; Marie Unna hereditary hypotrichosis 1; Marie Unna type hypotrichosis; Marie Unna type hypotrichosis 1
Parent terms: is a autosomal dominant disease; is a hypotrichosis
